Organism: Mus musculus
Source: miEAA, GO Annotations indirect mature

microRNAs (15):
- mmu-let-7b-5p
- mmu-miR-1195
- mmu-miR-136-5p
- mmu-miR-15a-5p
- mmu-miR-181a-5p
- mmu-miR-26a-5p
- mmu-miR-297a-5p
- mmu-miR-3082-5p
- mmu-miR-3089-5p
- mmu-miR-425-5p
- mmu-miR-706
- mmu-miR-7b-5p
- mmu-miR-804
- mmu-miR-883b-5p
- mmu-miR-9-5p

microRNA set: polar body extrusion after meiotic divisions (GO:0040038)
